# FLYWCH1 (FLYWCH-type zinc finger 1)

Organism: Homo sapiens
Source: ChEA3 tissue library, cervix
Content: genes co-expressed with the factor in samples of this tissue

Co-expressed genes (300):
BRAT1, RHOT2, SPSB3, ZDHHC8, RFNG, CAPN15, LMF2, ZNF598, TMEM132A, SLC4A2, SSBP4, FASTK, TAF1C, HDAC10, EML3, TMEM259, DCAF15, TRABD, LRRC45, RASSF7, LIME1, CLCN7, NAA80, GLI4, TMC6,
RNPEPL1, BAHCC1, SLC49A3, SCRN2, PNPLA2, HYAL2, KMT5C, PIGQ, GALNS, CASKIN2, OGFR, MAP3K10, AP5Z1, REXO1, RELT, PPP1R16A, NSMF, PLEKHH3, IL17RC, PKDCC, NPDC1, HDAC7, NDOR1, CORO7, CBX2,
SIPA1, HGS, UNC119, TP53I13, E4F1, BEGAIN, CAPN10, MAP2K7, CHTF18, TYK2, TSPAN4, TBL3, FCSK, PCSK4, ABCB8, SEMA3B, MST1R, FBXL19, TMEM161A, ARFGAP1, FHIP2B, DENND4B, LDHD, CD151, AXIN1,
WDR90, PKN3, PIDD1, DGKQ, DMPK, CC2D1A, SLC39A13, HSF1, DPP7, RP5-1187M17.10, NYAP1, STK11IP, PPP1R12C, DGAT1, FSCN2, CDK10, MAPK12, SLC75A1, NCLN, HCFC1, GIGYF1, ZNF276, LRFN4, KLHL17, CEP131,
MCRIP2, PNPLA6, RNF123, MIIP, ANKRD9, SGSM3, TNK1, REPIN1, DVL1, ENGASE, ACADS, SLC26A6, ABHD17A, PIM3, TEDC2, DUS1L, DECR2, MYL5, C1orf159, THEM6, KIFC2, PPP1R35, HAGHL, UBALD1, ABTB2,
PNKP, LZTS2, NOXA1, SHARPIN, SBF1, CYBA, EPS8L2, PIEZO1, TNK2, TEPSIN, NAGLU, TMEM94, SLC25A39, AGAP3, NUBP2, PAQR4, TRIM47, MRPL38, ADAMTSL5, ABHD8, CYP2D8P, MAFG, RIN1, URAHP, SPPL2B,
NT5C, PCNX3, PTOV1, THOP1, ADM5, PPFIA3, STARD3, NLRX1, ATG4D, GRIN1, STRA13, ICAM5, ADAM15, IFRD2, DAZAP1, ZFTRAF1, ZBTB7B, ZC3H3, TMEM115, SACK1H, RPUSD1, SAPCD2, RP4-583P15.15, TPRA1, DOT1L,
NOTUM, UBE2O, RHPN1, HIP1R, AMDHD2, FUT7, POLD1, PTPN23, MAPK7, FGFR4, MVD, ANKRD13B, SLC16A3, GPS1, CCDC154, NAPRT, SIRT7, COMTD1, SACK1G, WDR18, FBXW5, CLUH, METTL26, PKMYT1, HACL2,
RABL6, GTPBP3, ULK3, SBNO2, MAPK11, SCAP, CCDC61, TRIP6, EGFL7, EPOP, GALK1, MKNK2, HIC2, N4BP3, MLST8, FBRS, CDT1, DGKZ, PWWP2B, SLC52A2, PGP, HSF4, SARS2, FBXL6, PFKL,
RAC3, POLRMT, ADCK5, GAS2L1, IRF2BP1, SLC25A10, FAM53A, HDHD3, ATG4B, CBS, SYNGR2, CSNK1G2, GSDMD, ASPNAT, MGRN1, ABCA7, PAXX, INPP5E, MTA1, SLC25A22, TONSL, TELO2, NR2F6, YDJC, ZFPM1,
FAM53B, NFKB2, PRRC2A, GUK1, EPOR, AMH, MOGS, ANO8, WDR24, XAB2, ABCD1, MGAT4B, ABCA2, SMPD2, ATP13A1, GMPPB, CYBC1, CYP2D7, TPRN, KREMEN2, TMEM198, ARSA, WDR81, CORO1B, PHF1,
TRIM65, YIF1B, CIMAP1B, LRCH4, ZGLP1, EME2, RAI1, PACSIN3, TSEN54, FSTL3, VARS2, PGAP6, TAFAZZIN, FRS3, SNAPC4, BAX, GCAT, DHX30, UAP1L1, LFNG, SGSH, H1-10, BCAR1, PLXNB2, RFX1
